Curated Gene Ontology annotations of one organism
Evidence codes: IDA direct assay

(-)-endo-fenchol synthase activity (molecular function, GO:0050437)
- FENS ((-)-endo-fenchol synthase, chloroplastic): enables, IDA PMID:24943828

beta-elemene synthase activity (molecular function, GO:0102889)
- GEAS (Germacrene A synthase): enables, IDA PMID:24943828

germacrene-A synthase activity (molecular function, GO:0034005)
- GEAS: enables, IDA PMID:24943828

lyase activity (molecular function, GO:0016829)
- GEAS: enables, IDA PMID:24943828
- FENS: enables, IDA PMID:24943828
- PINS (Alpha pinene synthase, chloroplastic): enables, IDA PMID:24943828

pinene synthase activity (molecular function, GO:0050550)
- FENS: enables, IDA PMID:24943828
- PINS: enables, IDA PMID:24943828

terpene synthase activity (molecular function, GO:0010333)
- GEAS: enables, IDA PMID:24943828
- FENS: enables, IDA PMID:24943828
- PINS: enables, IDA PMID:24943828

alpha-pinene biosynthetic process (biological process, GO:0046248)
- FENS: involved in, IDA PMID:24943828
- PINS: involved in, IDA PMID:24943828

green leaf volatile biosynthetic process (biological process, GO:0010597)
- GEAS: involved in, IDA PMID:24943828
- FENS: involved in, IDA PMID:24943828
- PINS: involved in, IDA PMID:24943828

limonene biosynthetic process (biological process, GO:0046250)
- FENS: involved in, IDA PMID:24943828

monoterpenoid biosynthetic process (biological process, GO:0016099)
- FENS: involved in, IDA PMID:24943828
- PINS: involved in, IDA PMID:24943828

sesquiterpene biosynthetic process (biological process, GO:0051762)
- GEAS: involved in, IDA PMID:24943828

Organism: Lavandula pedunculata subsp. lusitanica
